LHX4 (Homo sapiens): relations recorded in curated interaction databases

LHX4 interacts with ABI1 (IntAct/BioGRID) [PMID 26186194, 28514442, 33961781]; ABI2 (IntAct/BioGRID) [PMID 26186194, 28514442, 33961781]; ACTBL2 (IntAct) [PMID 35140242]; ADAMTSL4 (BioGRID) [PMID 26871637]; ARID1A (IntAct/BioGRID) [PMID 35140242]; ARID1B (IntAct/BioGRID) [PMID 35140242]; ARID2 (IntAct/BioGRID) [PMID 26186194, 28514442, 35140242]; ARID3A (IntAct/BioGRID) [PMID 35140242]; ARL2 (IntAct/BioGRID) [PMID 32296183]; ATF2 (BIND) [PMID 15546613]; ATXN1 (IntAct/BioGRID) [PMID 35140242]; AXIN1 (IntAct/BioGRID) [PMID 26871637]; BANP (IntAct/BioGRID) [PMID 32296183]; BCL7A (IntAct/BioGRID) [PMID 35140242]; BCL7B (IntAct/BioGRID) [PMID 35140242]; BCL7C (IntAct/BioGRID) [PMID 35140242]; BCL9 (IntAct/BioGRID) [PMID 24981860, 35140242]; BCL9L (IntAct/BioGRID) [PMID 24981860, 35140242]; BOD1L2 (IntAct/BioGRID) [PMID 32296183]; BRD7 (IntAct/BioGRID) [PMID 35140242]; C1orf52 (IntAct/BioGRID) [PMID 26186194, 28514442, 33961781]; C7orf50 (IntAct/BioGRID) [PMID 35140242]; CDK3 (IntAct/BioGRID) [PMID 32296183]; CENPS (IntAct/BioGRID) [PMID 32296183]; CEP97 (BioGRID) [PMID 26186194].
LHX4 interacts with CETN1 (IntAct/BioGRID) [PMID 28514442, 33961781]; CHCHD2 (IntAct/BioGRID) [PMID 25416956, 31515488]; CHD7 (IntAct/BioGRID) [PMID 35140242]; CHMP1A (IntAct/BioGRID) [PMID 26186194, 28514442, 33961781]; CIC (IntAct/BioGRID) [PMID 35140242]; CORO1B (IntAct/BioGRID) [PMID 32296183]; CYFIP1 (BioGRID) [PMID 26186194]; CYFIP2 (IntAct/BioGRID) [PMID 26186194, 28514442]; DCAF10 (IntAct/BioGRID) [PMID 32296183]; DCAF5 (BioGRID) [PMID 26186194]; DDX52 (IntAct/BioGRID) [PMID 35140242]; DHRS1 (IntAct/BioGRID) [PMID 32296183]; DNAJB13 (IntAct/BioGRID) [PMID 32296183]; DNTTIP1 (IntAct/BioGRID) [PMID 35140242]; DPF1 (IntAct/BioGRID) [PMID 35140242]; DPF2 (IntAct/BioGRID) [PMID 35140242]; E2F1 (BIND) [PMID 11799066, 11799067, 15706352, 15731768]; E2F2 (BIND) [PMID 15706352]; E2F3 (BIND) [PMID 15706352]; E2F4 (BIND) [PMID 11799066, 11799067, 15525513, 15706352, 15782160, 15861133]; E2F6 (IntAct/BioGRID) [PMID 35140242]; EGR2 (BIND) [PMID 11909874]; EGR3 (BIND) [PMID 11909874]; EHMT1 (IntAct/BioGRID) [PMID 35140242]; EHMT2 (IntAct/BioGRID) [PMID 35140242].
LHX4 interacts with ELF2 (IntAct/BioGRID) [PMID 35140242]; ERO1A (IntAct/BioGRID) [PMID 32296183]; FDX2 (IntAct/BioGRID) [PMID 25416956]; FLOT1 (IntAct/BioGRID) [PMID 35140242]; FOXK1 (IntAct/BioGRID) [PMID 35140242]; FOXM1 (BIND) [PMID 15654331]; FOXP4 (IntAct/BioGRID) [PMID 35140242]; GABPA (IntAct/BioGRID) [PMID 35140242]; GOLGA2 (BioGRID) [PMID 26871637]; GPS2 (IntAct/BioGRID) [PMID 35140242]; GRPEL1 (IntAct/BioGRID) [PMID 35140242]; GTPBP4 (IntAct/BioGRID) [PMID 35140242]; HAL (IntAct/BioGRID) [PMID 35140242]; HIVEP1 (IntAct/BioGRID) [PMID 35140242]; HMGB1 (IntAct/BioGRID) [PMID 35140242]; HMGB2 (IntAct/BioGRID) [PMID 35140242]; HNF1B (BioGRID) [PMID 35140242]; HNRNPUL1 (IntAct/BioGRID) [PMID 35140242]; HOXC5 (IntAct/BioGRID) [PMID 32296183]; IFT172 (BioGRID/HPRD) [PMID 10788441]; IKZF1 (BioGRID) [PMID 26871637]; INO80B (IntAct/BioGRID) [PMID 32296183]; ISL1 (IntAct/BioGRID) [PMID 20211142, 26186194, 28514442, 31515488, 33961781]; ISL2 (IntAct/BioGRID) [PMID 24981860, 26186194, 27820671, 28514442, 33961781, 35140242]; JARID2 (BIND) [PMID 15542826].
LHX4 interacts with JUN (BIND) [PMID 15546613]; KAT2A (IntAct/BioGRID) [PMID 35140242]; KDM2B (IntAct/BioGRID) [PMID 35140242]; KDM5A (BIND) [PMID 15949438]; KDM6A (IntAct/BioGRID) [PMID 35140242]; KLHL38 (IntAct/BioGRID) [PMID 32296183]; KMT2C (IntAct/BioGRID) [PMID 35140242]; KMT2D (IntAct/BioGRID) [PMID 35140242]; KRT38 (BioGRID) [PMID 26871637]; KRT40 (BioGRID) [PMID 26871637]; L3MBTL2 (IntAct/BioGRID) [PMID 35140242]; LDB1 (IntAct/BioGRID) [PMID 24981860, 26186194, 28514442, 32296183, 33961781, 35140242]; LDB2 (IntAct/DIP/BioGRID) [PMID 18330356]; LHX3 (IntAct) [PMID 27820671]; LMO3 (BioGRID) [PMID 33961781]; LMO4 (IntAct/BioGRID) [PMID 24981860, 35140242]; LONRF1 (IntAct/BioGRID) [PMID 25416956]; MAGOH (IntAct/BioGRID) [PMID 35140242]; MAPRE3 (IntAct/BioGRID) [PMID 32296183]; MBD1 (BIND) [PMID 14633992]; MBIP (IntAct/BioGRID) [PMID 35140242]; MECP2 (BIND) [PMID 14633992]; MED6 (BIND) [PMID 15808511]; MEF2D (IntAct/BioGRID) [PMID 35140242]; MGA (IntAct/BioGRID) [PMID 35140242].
LHX4 interacts with MRPL11 (IntAct/BioGRID) [PMID 35140242]; MRS2 (IntAct/BioGRID) [PMID 32296183]; MYOZ1 (IntAct/BioGRID) [PMID 32296183]; NCKAP1 (BioGRID) [PMID 33961781]; NCOA2 (IntAct/BioGRID) [PMID 35140242]; NCOR1 (IntAct/BioGRID) [PMID 35140242]; NCOR2 (IntAct/BioGRID) [PMID 35140242]; NFIA (IntAct/BioGRID) [PMID 35140242]; NFIB (IntAct/BioGRID) [PMID 35140242]; NFIC (IntAct/BioGRID) [PMID 35140242]; NFIX (BioGRID) [PMID 35140242]; NFRKB (IntAct/BioGRID) [PMID 35140242]; NR2C1 (IntAct/BioGRID) [PMID 35140242]; NR2C2 (IntAct/BioGRID) [PMID 35140242]; NRBP1 (BioGRID) [PMID 33961781]; NRF1 (BioGRID) [PMID 26871637]; ORC6 (IntAct/BioGRID) [PMID 24981860, 25416956, 31515488, 32296183]; PARP1 (BIND) [PMID 15808511]; PARP11 (IntAct/BioGRID) [PMID 32296183]; PAXIP1 (IntAct/BioGRID) [PMID 35140242]; PBRM1 (IntAct/BioGRID) [PMID 35140242]; PCGF1 (IntAct/BioGRID) [PMID 35140242]; PHF10 (IntAct/BioGRID) [PMID 35140242]; PHF12 (IntAct/BioGRID) [PMID 35140242]; POGZ (IntAct/BioGRID) [PMID 35140242].
LHX4 interacts with POLR2A (BIND) [PMID 15899964]; POU1F1 (IntAct/BioGRID) [PMID 32296183]; PWP1 (IntAct/BioGRID) [PMID 35140242]; PYGO1 (IntAct/BioGRID) [PMID 24981860]; PYGO2 (IntAct/BioGRID) [PMID 35140242]; QRICH1 (IntAct/BioGRID) [PMID 32296183]; RB1 (BIND) [PMID 15949438]; RBL2 (BIND) [PMID 15525513, 15861133]; RBM28 (IntAct/BioGRID) [PMID 35140242]; RFC1 (IntAct/BioGRID) [PMID 35140242]; RHOBTB1 (BIND) [PMID 15949438]; RPL26L1 (BioGRID) [PMID 35140242]; SATB1 (IntAct/BioGRID) [PMID 35140242]; SATB2 (IntAct/BioGRID) [PMID 35140242]; SCAND1 (IntAct/BioGRID) [PMID 32296183]; SH2D1A (IntAct/BioGRID) [PMID 25416956, 25910212]; SMAD4 (IntAct/BioGRID) [PMID 26186194, 28514442, 33961781]; SMARCA2 (IntAct/BioGRID) [PMID 35140242]; SMARCA4 (BIND/IntAct/BioGRID) [PMID 15780937, 35140242]; SMARCD1 (IntAct/BioGRID) [PMID 35140242]; SMARCD2 (IntAct/BioGRID) [PMID 35140242]; SNRNP25 (IntAct/BioGRID) [PMID 25416956, 32296183]; SNRPA (IntAct/BioGRID) [PMID 32296183]; SSBP2 (IntAct/BioGRID) [PMID 24981860, 26186194, 28514442, 33961781, 35140242]; SSBP3 (IntAct/BioGRID) [PMID 24981860, 30833792, 33961781, 35140242].
LHX4 interacts with SSBP4 (IntAct/BioGRID) [PMID 26186194, 28514442, 33961781, 35140242]; SSX1 (BioGRID) [PMID 17667940]; TAF1 (BIND) [PMID 15899964, 15988478]; TAF1L (IntAct/BioGRID) [PMID 35140242]; TBL1X (IntAct/BioGRID) [PMID 35140242]; TCAP (IntAct/BioGRID) [PMID 21516116]; TCF4 (BioGRID) [PMID 26871637]; TFAM (IntAct/BioGRID) [PMID 35140242]; THAP12 (IntAct/BioGRID) [PMID 26186194, 28514442, 33961781]; THRA (BIND) [PMID 15808511]; TLE1 (IntAct/BioGRID) [PMID 35140242]; TLE5 (IntAct/BioGRID) [PMID 35140242]; TP53BP2 (BioGRID) [PMID 26871637]; TRAPPC6A (IntAct/BioGRID) [PMID 32296183]; TRIM24 (IntAct/BioGRID) [PMID 35140242]; TRIM33 (IntAct/BioGRID) [PMID 35140242]; TRMT11 (IntAct/BioGRID) [PMID 32296183]; TRPS1 (IntAct/BioGRID) [PMID 35140242]; TRRAP (IntAct/BioGRID) [PMID 35140242]; TSC22D4 (IntAct/BioGRID) [PMID 28514442, 33961781]; TSEN54 (IntAct/BioGRID) [PMID 32296183]; TSTD2 (IntAct/BioGRID) [PMID 32296183]; TXNDC5 (BioGRID) [PMID 25416956]; UBQLN1 (BioGRID) [PMID 26871637]; USP2 (IntAct/BioGRID) [PMID 25416956, 31515488].
LHX4 interacts with WASF2 (IntAct/BioGRID) [PMID 26186194, 28514442, 33961781]; WASHC3 (IntAct/BioGRID) [PMID 32296183]; YY1 (IntAct/BioGRID) [PMID 32296183, 35140242]; ZBTB2 (IntAct/BioGRID) [PMID 32296183]; ZBTB33 (BIND) [PMID 15543138]; ZHX1 (IntAct/BioGRID) [PMID 35140242]; ZHX2 (IntAct/BioGRID) [PMID 35140242]; ZMYM4 (IntAct/BioGRID) [PMID 35140242]; ZNF354C (BioGRID) [PMID 32296183]; ZNF574 (IntAct/BioGRID) [PMID 26186194, 28514442]; ZNF609 (IntAct/BioGRID) [PMID 35140242]; ZNF644 (IntAct/BioGRID) [PMID 35140242]; ZNF687 (IntAct/BioGRID) [PMID 35140242]; ZNF76 (IntAct/BioGRID) [PMID 32296183].